GO term: CHOP-ATF4 complex
Species: Canis lupus familiaris
Database: Gene Ontology annotations
Description: A heterodimeric transcription factor complex that is composed of CHOP (C/EBP homology protein, GADD153) and ATF4 (activating transcription factor 4, also known as cAMP response element binding protein-2/CREB-2) subunits.
Identifier: GO:1990617
Synonyms: ATF4-CHOP heterodimer; CHOP-ATF4 heterodimer; CHOP-CREB-2 complex; CHOP/ATF4 complex; GADD153-ATF4 complex
Parent terms: is a RNA polymerase II transcription regulator complex
Aspect: cellular component
Evidence codes: IBA biological aspect of ancestor; IEA electronic annotation

Genes annotated directly (2):
- ATF4 (activating transcription factor 4): part of, IEA
- DDIT3 (DNA damage inducible transcript 3): part of, IBA; IEA
